Organism: Homo sapiens
Source: Harmonizome dataset JASPAR Predicted Transcription Factor Targets
Set type: transcription factor
Association: target gene-transcription factor associations predicted using known transcription factor binding site motifs
Measurement: association by computational motif search

Genes (35):
ATP6V1G2-DDX39B, BRD2, CYP21A2, DDX39B, EHMT2, FCGR1BP, FLOT1, GNL1, GPHRB, GTPBP6, HCG26, HCP5, HLA-E, LINC00685, LOC401242, LSM2, MILR1, MIR3648-1, MIR3687-1, NBPF14, NEU1, PRRC2A, REXO1L1P, REXO1L2P, RFLNB,
RNF39, SLC25A26, TCF19, TNF, TNXB, TRIM26, TRIM40, VARS1, WASHC2A, ZFP57

Set: NHLH1
nescient helix loop helix 1. The helix-loop-helix (HLH) proteins are a family of putative transcription factors, some of which have been shown to play an important role in growth and development of a wide variety of tissues and species. Four members of this family have been clearly implicated in tumorigenesis via their involvement in chromosomal translocations in lymphoid tumors: MYC (MIM 190080), LYL1 (MIM 151440), E2A (MIM 147141), and SCL (MIM 187040).[supplied by OMIM, Nov 2002] (NCBI Entrez Gene Database, 4807)
Link: http://www.ncbi.nlm.nih.gov/gene/4807
